Organism: Danio rerio
Source: FishEnrichr library Phenotype GeneRIF Predicted zscore
Set type: genes predicted for the term from their co-expression with genes already linked to it

Genes (90):
acvr1l acvr2ba akap12b apela arf1 arf5 aspm atp2b1a aurka bmp2b ccnd1 cdc25b cdc6 cdh1 cdk2 cdkn1ca cdt1 cfdp1 cnot8 ctcf ctnna1 ddx39ab dla dock1 dpy30
dtl dvl2 eif1axb elavl1a epb41l5 esco2 ezh2 fbl fgfr1a fzd7b gspt1l hcfc1a hdac1 hells her5 her8a igf2bp1 irag2 kif7 lft1 nanog ncapd2 ncaph nipblb nucleolin
olig4 pak4 pbx4 pou5f3 psmd10 pwp2h rac1a racgap1 ranbp9 rarab rb1 rbpja ror2 rrm2 ruvbl1 ryk sae1 sall4 sass6 selenoh smad5 smarca4a smarcc1a smo snai1a
snu13b snw1 sox11a sox11b ssrp1a tbp tbx16 tbx2a tdgf1 tnpo2a top2a ttk uhrf1 unga vangl2

Set: cranial motor neuron
